VAMP4
Homo sapiens, Enrichr library BioPlex 2017

Set type: proteins that physically interact with the named protein or belong to its complex
Resource: http://bioplex.hms.harvard.edu/

Genes (35):
- STX10 (syntaxin 10)
- STX12 (syntaxin 12)
- STX8 (syntaxin 8)
- COX6B1 (cytochrome c oxidase subunit 6B1)
- STX4 (syntaxin 4)
- STX6 (syntaxin 6)
- VPS45 (vacuolar protein sorting 45 homolog)
- OXSM (3-oxoacyl-ACP synthase, mitochondrial)
- STX5 (syntaxin 5)
- STX16 (syntaxin 16)
- GOSR2 (golgi SNAP receptor complex member 2)
- CZIB (CXXC motif containing zinc binding protein)
- MBLAC2 (metallo-beta-lactamase domain containing 2)
- VTI1A (vesicle transport through interaction with t-SNAREs 1A)
- NBAS (NBAS subunit of NRZ tethering complex)
- NAPA (NSF attachment protein alpha)
- HECTD4 (HECT domain E3 ubiquitin protein ligase 4)
- NTMT1 (N-terminal Xaa-Pro-Lys N-methyltransferase 1)
- STX11 (syntaxin 11)
- CLINT1 (clathrin interactor 1)
- USE1 (unconventional SNARE in the ER 1)
- VTI1B (vesicle transport through interaction with t-SNAREs 1B)
- ZW10 (zw10 kinetochore protein)
- CLEC12A (C-type lectin domain family 12 member A)
- BNIP1 (BCL2 interacting protein 1)
- STX18 (syntaxin 18)
- STX3 (syntaxin 3)
- SCFD2 (sec1 family domain containing 2)
- SNAP23 (synaptosome associated protein 23)
- NAPG (NSF attachment protein gamma)
- GOSR1 (golgi SNAP receptor complex member 1)
- STX7 (syntaxin 7)
- GALM (galactose mutarotase)
- NAPB (NSF attachment protein beta)
- SCFD1 (sec1 family domain containing 1)
